GO term: CCR3 chemokine receptor binding
Species: Canis lupus familiaris
Database: Gene Ontology annotations
Description: Binding to a CCR3 chemokine receptor.
Identifier: GO:0031728
Synonyms: eosinophil eotaxin receptor binding
Parent terms: is a CCR chemokine receptor binding
Aspect: molecular function
Evidence codes: IEA electronic annotation

Genes annotated directly (2):
- CCL26 (C-C motif chemokine ligand 26): enables, IEA
- NARS1 (asparaginyl-tRNA synthetase 1): enables, IEA
